Organism: Mus musculus
Source: miEAA, GO Annotations indirect mature

microRNAs (38):
- mmu-miR-122-5p
- mmu-miR-136-5p
- mmu-miR-140-5p
- mmu-miR-15a-5p
- mmu-miR-181a-5p
- mmu-miR-184-3p
- mmu-miR-185-5p
- mmu-miR-1950
- mmu-miR-19a-3p
- mmu-miR-1b-5p
- mmu-miR-223-3p
- mmu-miR-26a-5p
- mmu-miR-301b-3p
- mmu-miR-3057-5p
- mmu-miR-31-5p
- mmu-miR-324-3p
- mmu-miR-324-5p
- mmu-miR-329-3p
- mmu-miR-340-5p
- mmu-miR-345-3p
- mmu-miR-3473a
- mmu-miR-3473c
- mmu-miR-362-3p
- mmu-miR-377-3p
- mmu-miR-466b-3p
- mmu-miR-466c-3p
- mmu-miR-466f-3p
- mmu-miR-466i-3p
- mmu-miR-466m-3p
- mmu-miR-466o-3p
- mmu-miR-466p-3p
- mmu-miR-5098
- mmu-miR-5101
- mmu-miR-741-3p
- mmu-miR-758-3p
- mmu-miR-7b-5p
- mmu-miR-882
- mmu-miR-9-5p

microRNA set: locomotion involved in locomotory behavior (GO:0031987)
